# post-traumatic stress disorder

Organism: Homo sapiens
Source: Harmonizome dataset DISEASES Text-mining Gene-Disease Association Evidence Scores
Set type: disease
Association: gene-disease associations from automated text-mining of biomedical literature
Measurement: association by text-mining

An anxiety disorder which results from a traumatic experience that results in psychological trauma. (Human Disease Ontology, DOID_2055)

Genes (13):
CYREN, CRH, FAAH, BDNF, CORT, ACE2, GAL, IDH2, IDH1, NR3C2, CREB1, NPS, HSPA4
